Organism: Sus scrofa
Source: Gene Ontology annotations
Aspect: biological process
Evidence codes: IEA electronic annotation

Genes annotated directly (3):
- COX15: involved in, IEA
- COX10: involved in, IEA
- CYBA: involved in, IEA

Further genes annotated to more specific terms (36):
A0A8W4FKA9, BCS1L, CEP89, CMC1, COA3, COA4, COA6, COA7, COA8, COX11, COX14, COX16, COX17, COX18, COX19, COX20, COX3, FASTKD3, LYRM7, OCIAD2, PET100, SCO1, SCO2, SLC25A33, SMIM20,
STMP1, SURF1, TIMM21, TMEM223, TTC19, UQCC2, UQCC3, UQCC4, UQCC5, UQCC6, UQCRFS1

GO term: cytochrome complex assembly
The aggregation, arrangement and bonding together of a cytochrome complex. A cytochrome complex is a protein complex in which at least one of the proteins is a cytochrome, i.e. a heme-containing protein involved in catalysis of redox reactions.
Identifier: GO:0017004
Parent terms: is a protein-containing complex assembly
Child terms with annotated genes: respiratory chain complex IV assembly (29); respiratory chain complex III assembly (10)
